PMC2556276__F1
Homo sapiens, Harmonizome dataset PFOCR Pathway Figure Associations 2023

Display of differentially expressed genes in the uterine cervix after term spontaneous labor mapped on the PLAU signaling pathway (Pathway Figure Optical Character Recognition, )

Study: PMC2556276
Link: https://pfocr.wikipathways.org/figures/PMC2556276__F1.html
Set type: pathway

Genes (18):
EGFR, ELK1, GAB1, GRB2, HGF, HRAS, ILK, JAK1, NUCLEOLIN, PLAT, PLAU, PLAUR, PLG, RAF1, SERPINE2, SRC, STAT1, VTN
